# PMC7825356-8844261.f3.docx-154-MKNK2 MKNK2

Organism: Homo sapiens
Source: Enrichr library Rummagene kinases
Set type: gene sets mined from supplementary tables of open-access papers
Resource: https://rummagene.com/

Genes (47):
ZBTB7A, PIAS4, GADD45B, TEKTIP1, FZR1, MAP2K2, LSM7, NCLN, SF3A2, MOB3A, DOT1L, CACTIN, S1PR4, MRPL54, OAZ1, ATCAY, ZFR2, PLEKHJ1, THOP1, DIRAS1, JSRP1, TBXA2R, DOHH, MFSD12, NMRK2,
EEF2, DAPK3, NFIC, TLE6, GNG7, APBA3, TLE5, CELF5, TIMM13, TJP3, AMH, AP3D1, LMNB2, SGTA, GNA11, TLE2, HMG20B, GIPC3, PIP5K1C, SMIM24, MATK, SLC39A3

Study: PMC7825356
